Cell type: Leukocyte, Undefined, Non-small Cell Lung Cancer
Species: Homo sapiens
Database: CellMarker 2.0
Cell Ontology: CL:0000738
Papers: An Integrated Gene Expression Landscape Profiling Approach to Identify Lung Tumor Endothelial Cell Heterogeneity and Angiogenic Candidates. Cancer cell 2020 (PMID 31935371)
Tissue: Undefined
Condition: Non-small Cell Lung Cancer

Marker genes (1):
- PTPRC (protein tyrosine phosphatase receptor type C): experiment (PMID 31935371)
